Organism: Mus musculus
Source: Gene Ontology annotations
Aspect: biological process
Evidence codes: IEA electronic annotation; ISO sequence orthology

Genes annotated directly (2):
- Stt3a (STT3, subunit of the oligosaccharyltransferase complex, homolog A (S. cerevisiae)): involved in, IEA; ISO
- Stt3b (STT3, subunit of the oligosaccharyltransferase complex, homolog B (S. cerevisiae)): involved in, ISO

GO term: protein co-translational transfer of dolichol-linked oligosaccharide
A N-linked protein glycosylation process in which the preassembled dolichol-linked oligosaccharide precursor is transfered post-translationally to an asparagine residue within the motif Asn-X-Ser/Thr of the target protein. This is mediated by the OSTA complex.
Identifier: GO:0180058
Synonyms: protein cotranslational transfer of dolichol-linked oligosaccharide; protein N-linked glycosylation via asparagine, co-translational; protein N-linked glycosylation via asparagine, cotranslational
Parent terms: is a glycoprotein biosynthetic process; part of protein N-linked glycosylation
